# GCGGCCG

Organism: Homo sapiens
Source: miEAA, miRBase Seed family mature

microRNAs (1):
- hsa-miR-1199-3p
